LINC00571
Homo sapiens, Enrichr library lncHUB lncRNA Co-Expression

Set type: genes whose expression correlates most with the named gene across public RNA-seq samples
Resource: https://amp.pharm.mssm.edu/lnchub/

Genes (100):
LMAN1 SMIM34 C4orf36 CLNK SYT10 OR1B1 SETD3 HEPACAM2 ATP6V0D2 CMTM4 TMEM33 STAP1 AP5M1 LAMB4 PPARGC1A BSND EPS8 LIN7A RRAGD FNIP2 ARHGAP18 ATP6V1D DGKI TBC1D14 ATP6V1G3
ATP10D ZDHHC23 CNTNAP5 PCNX4 OR1L8 ATP6AP2 SNX13 SLC16A7 CREBRF FBXL3 FOXI1 TMEM192 OXCT1 DMRT2 AUH NR3C2 TMEM213 SCAMP1 TFCP2L1 LOC107983987 OGDHL GPD1L CR1L CUL5 SCIN
PALS1 KIF13B ACSS3 MOB1B RTP2 KLHL3 SYNJ2BP NSUN7 PIK3C2A ACAT1 TMED7 THSD7A SLC30A9 RNF152 GCOM1 PACRG TBC1D19 KATNAL2 CLN5 GPRC6A INPP5J TRIM2 DNAJB14 CHIC1 FBXL17
ZYG11B ARL6 PTPN3 ARHGEF12 ATP6V1A TMEM184C PICALM MINDY2 ACADL ERP27 MAN2A1 CLDN8 APOOL SVIP STPG2 ELOVL7 TBC1D1 PLCG2 UFM1 ZNF844 ATP6V0A4 KIF21A NUDT12 PLEKHB2 NNT
